Charcot-Marie-Tooth disease X-linked dominant 6
Rattus norvegicus, Rat Genome Database disease ontology annotations

A Charcot-Marie-Tooth disease X-linked that has material basis in mutation in the PDK3 gene on chromosome Xp22.

Identifier: DOID:0110207
Synonyms: CHARCOT-MARIE-TOOTH NEUROPATHY, X-LINKED DOMINANT, 6; CMT6X; CMTX6; X-linked Charcot-Marie-Tooth disease type 6
Parent terms: is a Charcot-Marie-Tooth disease type X; is a X-linked dominant disease
Evidence codes: ISO sequence orthology

Genes annotated directly (1):
- Pdk3 (pyruvate dehydrogenase kinase 3): ISO from OMIM; ISO from ClinVar PMID:16199547
